# GO0032464 positive regulation of protein homooligomerization

Organism: Homo sapiens
Source: miEAA, miRWalk GO mature

microRNAs (45):
hsa-miR-132-3p hsa-miR-335-5p hsa-miR-504-5p hsa-miR-340-5p hsa-miR-32-5p hsa-miR-25-3p hsa-miR-21-5p hsa-miR-9-5p hsa-miR-92a-3p hsa-miR-148b-3p hsa-miR-10b-5p hsa-miR-19a-3p hsa-miR-296-5p hsa-miR-1180-3p hsa-miR-125b-5p hsa-miR-106a-5p hsa-miR-324-5p hsa-miR-23b-3p hsa-miR-20a-5p hsa-miR-196b-5p hsa-miR-124-3p hsa-miR-186-5p hsa-let-7a-5p hsa-miR-24-3p hsa-miR-375-3p
hsa-miR-296-3p hsa-miR-1226-3p hsa-miR-146a-5p hsa-miR-30c-2-3p hsa-miR-19b-3p hsa-miR-877-5p hsa-miR-483-3p hsa-miR-17-5p hsa-miR-98-5p hsa-miR-181a-5p hsa-miR-149-5p hsa-miR-29b-3p hsa-miR-494-3p hsa-miR-183-5p hsa-miR-221-3p hsa-miR-324-3p hsa-miR-195-5p hsa-miR-18a-5p hsa-miR-744-5p hsa-miR-222-3p
